# DNA replication checkpoint signaling

Organism: Homo sapiens
Source: Harmonizome dataset GO Biological Process Annotations 2023
Set type: biological process
Association: gene-biological process associations from curated gene annotations
Measurement: association by literature curation

A cell cycle checkpoint that prevents the initiation of nuclear division until DNA replication is complete, thereby ensuring that progeny inherit a full complement of the genome. (Gene Ontology, GO_0000076)

Genes (18):
CAMSAP3 CDC45 CDC6 CDT1 CLSPN DNA2 HUS1 HUS1B NAE1 ORC1 RAD17 RAD9A RAD9B TICRR TIMELESS TIPIN TOPBP1 ZNF830

Link: http://amigo.geneontology.org/amigo/term/GO_0000076
